tRNA-queuosine(34) beta-mannosyltransferase activity
Canis lupus familiaris, Gene Ontology annotations

Catalysis of the reaction: GDP-alpha-D-mannose + queuosine34 in tRNA(Asp) = GDP + H+ + O-4''-alpha-D-mannosylqueuosine34 in tRNA(Asp).

Identifier: GO:0016438
Parent terms: is a mannosyltransferase activity; is a catalytic activity, acting on a tRNA
Aspect: molecular function
Evidence codes: IEA electronic annotation

Genes annotated directly (1):
- QTMAN (queuosine-tRNA mannosyltransferase): enables, IEA
